Organism: Homo sapiens
Source: Probes & Drugs

Targets (13):
- SCN4A (sodium voltage-gated channel alpha subunit 4): blocker; drug target
- NR1I2 (nuclear receptor subfamily 1 group I member 2): activator
- SCN11A (sodium voltage-gated channel alpha subunit 11): blocker; drug target
- SCN2A (sodium voltage-gated channel alpha subunit 2): blocker; drug target
- SCN7A (sodium voltage-gated channel alpha subunit 7): blocker; drug target
- SCN10A (sodium voltage-gated channel alpha subunit 10): blocker; drug target
- SCN5A (sodium voltage-gated channel alpha subunit 5): blocker; drug target
- SCN1A (sodium voltage-gated channel alpha subunit 1): blocker; drug target
- SCN3A (sodium voltage-gated channel alpha subunit 3): blocker; drug target
- SCN9A (sodium voltage-gated channel alpha subunit 9): blocker; drug target
- SCN8A (sodium voltage-gated channel alpha subunit 8): blocker; drug target
- PTGS1 (prostaglandin-endoperoxide synthase 1): biochemical pActivity 4.66
- ADORA3 (adenosine A3 receptor): biochemical pActivity 4.92

Compound: ETHOTOIN
